SLC6A5 (Homo sapiens): relations recorded in MSigDB transcription factor motif sets

SLC6A5 has its expression controlled by ATF2; BACH1; BACH2; CEBPA; CEBPG; CREB1; CRX; E2F1; GATA1; GFI1; HNF1A; JUN; KLF12; LEF1; LHX3; MAFG; NFE2L1; PAX4; PAX6; POU2F1; SP1; VSX1.